Organism: Gallus gallus
Source: Gene Ontology annotations
Aspect: biological process
Evidence codes: IEA electronic annotation

Genes annotated directly (3):
- BIRC8 (baculoviral IAP repeat containing 8): involved in, IEA
- NOD1: involved in, IEA
- RIPK2 (receptor interacting serine/threonine kinase 2): involved in, IEA

GO term: nucleotide-binding oligomerization domain containing 1 signaling pathway
The series of molecular signals initiated by the binding of a ligand (such as a bacterial peptidoglycan) to a cytoplasmic nucleotide-binding oligomerization domain containing 1 (NOD1) protein receptor, and ending with regulation of a downstream cellular process.
Identifier: GO:0070427
Synonyms: NOD1 signaling pathway; nucleotide-binding oligomerization domain containing 1 signalling pathway
Parent terms: is a nucleotide-binding domain, leucine rich repeat containing receptor signaling pathway
